# respiratory chain complex

Organism: Rattus norvegicus
Source: Gene Ontology annotations
Aspect: cellular component
Evidence codes: IBA biological aspect of ancestor; IEA electronic annotation; ISO sequence orthology

Any protein complex that is part of a respiratory chain.

Genes annotated directly (4):
- Cox7a2 (cytochrome c oxidase subunit 7A2): part of, IBA; IEA
- Cox7a1 (cytochrome c oxidase subunit 7A1): part of, IBA; IEA
- Ndufa13 (NADH:ubiquinone oxidoreductase subunit A13): part of, ISO
- Cox7a2l (cytochrome c oxidase subunit 7A2 like): part of, IEA

Further genes annotated to more specific terms (121):
- Ndufs1 (NADH:ubiquinone oxidoreductase core subunit S1)
- Atp5mj (ATP synthase membrane subunit j)
- Atp5f1b (ATP synthase F1 subunit beta)
- Ndufa12 (NADH:ubiquinone oxidoreductase subunit A12)
- Atp5mc2l2 (ATP synthase membrane subunit c locus 2 like 2)
- Ndufb11b (NADH:ubiquinone oxidoreductase subunit B11B)
- Cox5b (cytochrome c oxidase subunit 5B)
- Ndufa8 (NADH:ubiquinone oxidoreductase subunit A8)
- Cox5a (cytochrome c oxidase subunit 5A)
- Ndufs5 (NADH:ubiquinone oxidoreductase subunit S5)
- Cox6b1 (cytochrome c oxidase subunit 6B1)
- Taf3 (TATA-box binding protein associated factor 3)
- mt-Co1 (cytochrome c oxidase I, mitochondrial)
- Atp5f1a (ATP synthase F1 subunit alpha)
- Uqcrc1 (ubiquinol-cytochrome c reductase core protein 1)
- Cox4i2 (cytochrome c oxidase subunit 4i2)
- Ndufa3 (NADH:ubiquinone oxidoreductase subunit A3)
- Ndufb3l3 (NADH:ubiquinone oxidoreductase subunit B3 like 3)
- mt-Co3 (cytochrome c oxidase III, mitochondrial)
- Ndufab1 (NADH:ubiquinone oxidoreductase subunit AB1)
- Atp5pb (ATP synthase peripheral stalk-membrane subunit b)
- Cox7b (cytochrome c oxidase subunit 7B)
- mt-Nd3 (NADH dehydrogenase 3, mitochondrial)
- Ndufb8 (NADH:ubiquinone oxidoreductase subunit B8)
- ENSRNOG00000070521
- Ndufa5 (NADH:ubiquinone oxidoreductase subunit A5)
- Ndufv1 (NADH:ubiquinone oxidoreductase core subunit V1)
- mt-Nd5 (NADH dehydrogenase 5, mitochondrial)
- Ndufb4l4 (NADH:ubiquinone oxidoreductase subunit B4 like 4)
- Ndufa7 (NADH:ubiquinone oxidoreductase subunit A7)
- Atp5mc1 (ATP synthase membrane subunit c locus 1)
- Ndufs8 (NADH:ubiquinone oxidoreductase core subunit S8)
- Ndufb1 (NADH:ubiquinone oxidoreductase subunit B1)
- Uqcrc2 (ubiquinol cytochrome c reductase core protein 2)
- ENSRNOG00000066702
- mt-Nd2 (NADH dehydrogenase 2, mitochondrial)
- Cox4i1 (cytochrome c oxidase subunit 4i1)
- Cox8c (cytochrome c oxidase subunit 8C)
- Atp5pd (ATP synthase peripheral stalk subunit d)
- Ndufb3 (NADH:ubiquinone oxidoreductase subunit B3)
- Ndufa6 (NADH:ubiquinone oxidoreductase subunit A6)
- Cox8a (cytochrome c oxidase subunit 8A)
- Ndufb2 (NADH:ubiquinone oxidoreductase subunit B2)
- Cox6b2 (cytochrome c oxidase subunit 6B2)
- LOC120097699 (cytochrome b-c1 complex subunit 10-like)
- Ndufc1 (NADH:ubiquinone oxidoreductase subunit C1)
- LOC120099907 (NADH dehydrogenase [ubiquinone] 1 alpha subcomplex subunit 2-like)
- Atp5mc1l1 (ATP synthase membrane subunit c locus 1 like 1)
- mt-Nd4 (NADH dehydrogenase 4, mitochondrial)
- Atp5f1e (ATP synthase F1 subunit epsilon)
- Ndufb3l2 (NADH:ubiquinone oxidoreductase subunit B3 like 2)
- Atp5mc2l1 (ATP synthase membrane subunit c locus 2 like 1)
- Ndufb10 (NADH:ubiquinone oxidoreductase subunit B10)
- LOC100361008 (Cytochrome c oxidase subunit 5A, mitochondrial-like)
- Ndufb6 (NADH:ubiquinone oxidoreductase subunit B6)
- Ndufs3 (NADH:ubiquinone oxidoreductase core subunit S3)
- ENSRNOG00000066253
- Ndufs2 (NADH:ubiquinone oxidoreductase core subunit S2)
- Sdhd (succinate dehydrogenase complex subunit D)
- mt-Nd6 (NADH dehydrogenase 6, mitochondrial)
- mt-Atp6 (ATP synthase 6, mitochondrial)
- Sdhb (succinate dehydrogenase complex iron sulfur subunit B)
- Coxfa4 (cytochrome c oxidase associated subunit FA4)
- Uqcr11l1 (ubiquinol-cytochrome c reductase, complex III subunit XI like 1)
- Uqcrbl1 (ubiquinol-cytochrome c reductase binding protein like 1)
- Cox6a2 (cytochrome c oxidase subunit 6A2)
- Atp5f1c (ATP synthase F1 subunit gamma)
- Ndufs4 (NADH:ubiquinone oxidoreductase subunit S4)
- Ndufb7 (NADH:ubiquinone oxidoreductase subunit B7)
- Atp5mf (ATP synthase membrane subunit f)
- Cox6a1 (cytochrome c oxidase subunit 6A1)
- Uqcr10 (ubiquinol-cytochrome c reductase, complex III subunit X)
- Atp5mk (ATP synthase membrane subunit K)
- LOC120094308 (NADH dehydrogenase [ubiquinone] 1 beta subcomplex subunit 4-like)
- Ndufb5 (NADH:ubiquinone oxidoreductase subunit B5)
- Uqcrq (ubiquinol-cytochrome c reductase, complex III subunit VII)
- mt-Atp8 (ATP synthase 8, mitochondrial)
- Ndufaf2 (NADH:ubiquinone oxidoreductase complex assembly factor 2)
- Atp5f1d (ATP synthase F1 subunit delta)
- Cox8b (cytochrome c oxidase, subunit VIIIb)
- Cox7c (cytochrome c oxidase subunit 7C)
- LOC100361879 (ATP synthase subunit epsilon, mitochondrial-like)
- Cox7b2 (cytochrome c oxidase subunit 7B2)
- Ndufv2 (NADH:ubiquinone oxidoreductase core subunit V2)
- Ndufb4l1 (NADH:ubiquinone oxidoreductase subunit B4-like 1)
- Ndufb4 (NADH:ubiquinone oxidoreductase subunit B4)
- Uqcrfs1 (ubiquinol-cytochrome c reductase, Rieske iron-sulfur polypeptide 1)
- Ndufb11 (NADH:ubiquinone oxidoreductase subunit B11)
- mt-Cytb (cytochrome b, mitochondrial)
- Ndufa10 (NADH:ubiquinone oxidoreductase subunit A10)
- ENSRNOG00000070267
- Uqcrh (ubiquinol-cytochrome c reductase hinge protein)
- Ndufa10l1 (NADH dehydrogenase (ubiquinone) 1 alpha subcomplex 10-like 1)
- Atp5mc2 (ATP synthase membrane subunit c locus 2)
- Atp5po (ATP synthase peripheral stalk subunit OSCP)
- Atp5mg (ATP synthase membrane subunit G)
- Yjefn3 (YjeF N-terminal domain containing 3)
- Atp5me (ATP synthase membrane subunit e)
- Ndufs6 (NADH:ubiquinone oxidoreductase subunit S6)
- Ndufa2 (NADH:ubiquinone oxidoreductase subunit A2)
- Uqcrb (ubiquinol-cytochrome c reductase binding protein)
- Ndufs7 (NADH:ubiquinone oxidoreductase core subunit S7)
- Ndufa9 (NADH:ubiquinone oxidoreductase subunit A9)
- Sdhc (succinate dehydrogenase complex subunit C)
- Cox6c (cytochrome c oxidase subunit 6C)
- Atp5mc3 (ATP synthase membrane subunit c locus 3)
- Ndufa11 (NADH:ubiquinone oxidoreductase subunit A11)
- Ndufb9 (NADH:ubiquinone oxidoreductase subunit B9)
- Atp5pf (ATP synthase peripheral stalk subunit F6)
- Ndufc2 (NADH:ubiquinone oxidoreductase subunit C2)
- Cyc1 (cytochrome c-1)
- Ndufa1 (NADH:ubiquinone oxidoreductase subunit A1)
- mt-Nd4l (NADH dehdrogenase 4L, mitochondrial)
- Cox7cl1 (cytochrome c oxidase subunit 7C like 1)
- Uqcr11 (ubiquinol-cytochrome c reductase, complex III subunit XI)
- mt-Nd1 (NADH dehydrogenase 1, mitochondrial)
- Sdha (succinate dehydrogenase complex flavoprotein subunit A)
- Ndufb3l1 (NADH:ubiquinone oxidoreductase subunit B3 like 1)
- ENSRNOG00000069425
- mt-Co2 (cytochrome c oxidase II, mitochondrial)
- Ndufv3 (NADH:ubiquinone oxidoreductase subunit V3)

Identifier: GO:0098803
Synonyms: respirasome
Parent terms: is a protein-containing complex
Child terms with annotated genes: proton-transporting ATP synthase complex (25); respiratory chain complex I (57); respiratory chain complex II (succinate dehydrogenase) (4); respiratory chain complex III (14); respiratory chain complex IV (26)
